Organism: Homo sapiens
Source: ChEA3 tissue library, osteoblast
Content: genes co-expressed with the factor in samples of this tissue

Co-expressed genes (300):
CPT1B BCRP1 COL27A1 MAMDC2 OBSCN LRRC24 METTL25B TBKBP1 CRELD1 GAA MIA-RAB4B ITPKC ARHGEF25 AC234582.2 AC112229.1 ZNF890P ADGRA2 MOV10L1 SLC26A11 CHKB-CPT1B KIFC2 TMEM35B TNFSF13B ZFP36L1 SSPOP
SLC10A6 SLC2A10 PTK2B FRAS1 AVIL TMEM79 SYNGAP1 HSD17B1P1 AMN DLG4 MTSS2 LDB1 OBSL1 ZFP41 DNASE1 MST1P2 TRIM56 ZFTRAF1 BMF SLC26A6 MST1 FBLN5 PCED1A ADGRD1 GRAMD1A
FBLN2 CEBPB RP11-72I8.2 ZNF497 EDNRB TDRD10 CEL APOD CBLN3 RP11-396M11.1 MIB2 CROCCP1 CSPG4P5 SIX5 RECK RNF44 PRELID3A MBL1P OBSCN-AS1 ADAM33 RP11-54F2.1 ACBD4 STRA6 CLDN7 FBLN1
SRRM3 IRS2 RGCC PLCD3 ADAMTS7P1 TRANK1 C1R ZBTB16 JMJD7-PLA2G4B ACSS1 POM121L3P CAPN3 OPRL1 ZGLP1 MEIS3 SMPD3 C3 TMEM129 KLHL38 PLEKHA6 ANO4 TRAF1 POM121L1P PRR5 TPCN1
HEXD SLC40A1 C1S PIK3R1 SLC22A17 GLDN KCNIP2 CYP19A1 PLEKHH3 FOXF1 TNFSF14 COL16A1 CSF1 SLC7A7 SYPL2 ZNF519P3 FBXO44 FCGRT PRSS59P TTTY25P ANKRD24 SOCS1 EPHB6 D2HGDH ADM
CEBPD PDZK1IP1 ZFP36 CFB CP OSR2 CBX7 RP11-578F21.6 ALDH1A1 HERC2P3 PGGHG GNPTG OR7E12P PRICKLE4 MTHFR DPT P2RY11 SIM1 SIN3B HECW1 KRT38 ADHFE1 AC114755.3 PKD1L2 ANKRD13D
CACFD1 HDAC7 CD1D MAOA ADH1B SLC38A4 NIPAL4 FO538757.2 RP11-106M3.2 NYNRIN TSPOAP1 RP11-104C4.4 BCRP4 RP11-162P23.2 JAK3 TWIST2 AC254560.1 GOLGA8S PLA2G6 LPAR2 BBS5 SNX19P2 BRINP2 PISD ANTXR1
ENGASE RP11-44N12.4 CYP7B1 MAP3K12 CLUHP1 CTD-2230M5.3 DEFB129 KRTAP13-6P MED15P4 NDUFA5P8 RP11-715L17.1 RPL7AP12 TIMM17BP1 TRIM51DP GRAMD4 KRTAP10-9 TNFRSF10C ARMH1 MASP1 CNNM1 TMUB2 POU2AF3 PROZ C10orf105 CCDC102A
SOD2 OR4D8P SLC25A5P9 POM121L9P CYP24A1 ADH1A SALL1 SRPX SOD3 RP11-15E1.6 PNMA8B RARRES2 RIPOR3 CFAP126 CLU CFD HSD11B1 SH2B1 OR10Q1 LINC02572 CDH26 LGALS9 NATD1 PEX6 SERPING1
FAM193B RASL11A IGBP1P5 TM6SF2 ACVRL1 AGAP3 RAB11FIP3 RP11-78F17.3 PLD3 NIPAL2 SLC39A8 UCN CD7 CBX6 MYPOP SLC35E2B HEMK1 POM121L7P AADACL4 MTATP6P13 BBC3 NISCH SULT1C2 TPRA1 GRIA1
BHLHE22 ARSA CIMAP1B TLE1 OAF PRIMA1 GGT7 ISL2 GFOD3P SH3BP2 RP11-446H18.1 LMNTD2 COL7A1 SPRY1 CRABP1 TCIM MIR1915HG RAB3D STK36 F10 ROM1 ZSWIM8 DDX11L2 ZNF517 ZNF319
ADRA1B CD81 TMEM198B TNFAIP2 AQP11 LPIN3 IFITM9P OR7E4P SLC25A34 PTK7 SECTM1 IKBKB PNPLA7 AGRN BMP4 GRN EXD3 TMEM259 GPR137 UNC13D BICRA C3orf62 MTMR9LP CRTC1 DUSP8P1

Transcription factor: SCRT1 (scratch family transcriptional repressor 1)
